Organism: Homo sapiens
Source: miEAA, GO Annotations indirect mature

microRNAs (16):
- hsa-miR-541-5p
- hsa-miR-3934-3p
- hsa-miR-24-3p
- hsa-miR-4477b
- hsa-miR-18a-3p
- hsa-miR-432-5p
- hsa-miR-764
- hsa-miR-586
- hsa-miR-4694-5p
- hsa-miR-485-3p
- hsa-miR-125a-3p
- hsa-miR-335-5p
- hsa-miR-539-5p
- hsa-miR-3934-5p
- hsa-miR-2467-5p
- hsa-miR-377-3p

microRNA set: positive regulation of termination of DNA-templated transcription (GO:0060566)
